Organism: Mus musculus
Source: Mouse Genome Informatics, Mammalian Phenotype annotations of single-gene genotypes

Genes whose perturbation gives this phenotype (4):
- C3 (complement component 3): C3<tm1Crr>/C3<tm1Crr> PMID:9409643
- Kctd1 (potassium channel tetramerisation domain containing 1): Kctd1<Mhdahst014>/Kctd1<+> PMID:28818080
- Lepr (leptin receptor): Lepr<db>/Lepr<db> PMID:12651605
- Scube3 (signal peptide, CUB domain, EGF-like 3): Scube3<m1Mhda>/Scube3<m1Mhda> PMID:27815347

Phenotype: decreased urine albumin level
less than the normal amount of albumin in the urine
Identifier: MP:0005540
Synonyms: decreased albumin excretion; decreased albumin in urine; reduced albumin excretion
Parent terms: is a decreased urine protein level
